esophagus
Homo sapiens, Harmonizome dataset TISSUES Experimental Tissue Protein Expression Evidence Scores

A muscular tube that in humans is about nine inches (23 centimeters) long and passes from the pharynx down the neck between the trachea and the spinal column and behind the left bronchus where it pierces the diaphragm slightly to the left of the middle line and joins the cardiac end of the stomach. (BRENDA Tissue and Enzyme Source Ontology, BTO_0000959)

Set type: tissue
Association: protein-tissue associations by integrating evidence from experimental studies
Measurement: association by data aggregation

Genes (573):
NRIP1, MYH2, DDI1, MYH1, MYH6, MYH7B, MYH9, MYH3, TTN, MYH14, MYH8, MYH13, NEB, APOB, MYH10, UBC, EMP1, HSPG2, PERP, ACTB, SLC3A2, KRT4, HSP90AA1, GPI, EEF1A1,
APLP2, ENO1, KRT5, FLNB, FLNA, KRT6C, KRT13, LDHA, ATP5F1A, DDIAS, KRT6A, S100A11, MMADHC, NPM1, EVPL, PGK1, AQP3, B2M, PSAP, TOMM20, CRNN, NONO, NOP56, CLTC, PPL,
OLR1, BSG, RPL4, KRT16, SPRR2A, GRAMD1A, S100A9, S100A8, FUS, KRT18, EIF3L, RHCG, XRCC6, KRT17, SPRR3, SPTAN1, HSPA1A, ANXA1, DES, THBS1, CLTCL1, NUCLEOLIN, MT-ATP8, SPRR1A, TPT1,
SRP14, LAMC1, C4A, RTN4, SLC25A3, PDLIM5, PDLIM3, CAPNS1, PKP1, TM4SF1, RAMAC, RPL41, CSRP1, NFE2L2, CD99, MALL, MAL2, CD9, TRAP1, CRYAB, ELF3, CFL1, SERPINH1, SPINK5, QRICH1,
BYSL, RAB10, EPS8L1, SPINK7, CLU, ACTG1, ACTG2, ZNF207, RPS15A, QARS, IFITM3, OGDHL, SEPTIN2, TMPRSS11B, GJB2, RPL36, RPL34, RPL35, RPL32, RPL30, ATF4, BHLHE40, INA, TSC22D1, TSC22D3,
CNFN, PPP1R8, NDUFA8, RPL26, RPL38, ZNF518B, EIF4G2, PDE4DIP, HMGN4, PLP2, MDM2, CD63, RAB2A, RAB25, CD74, SHISA5, TPM4, TPM3, TPM2, TPM1, GAPDH, SPRR1B, SCAF8, RBM3, CNN3,
TUBB6, HEXIM1, RPLP2, RPLP1, RPLP0, DSG3, ATP5MK, CCN2, TUBB4B, LMO7, PDZD9, CRISP3, NIBAN2, CNN1, SELENOW, FABP5, RBMX, FBLN1, ZNF185, ALYREF, LYNX1, VAMP8, YWHAZ, MFAP4, CCT3,
CCT7, CCT5, ATP1B1, SNX3, RPL27A, LAMC3, PCBP2, ARPC2, IL1RN, FGFBP1, MGLL, PALLD, DAD1, RBPMS, UBE2E1, CST3, LAMA1, LAMA5, LY6D, DSTN, HSPA9, PPP1CB, PGA3, PCBP1, A2ML1,
SPARCL1, STK24, PRR4, TAGLN2, GSN, PABPC1, POLD1, ALDOA, DMKN, SERBP1, ELOB, PPM1G, HSPA8, RPN1, ADD3, SPRR2E, SPRR2D, SPRR2B, ELOVL1, TECR, DUSP1, ACTA2, TNNC1, SCEL, CAPN1,
C1GALT1, GPX3, RPL10A, CEACAM5, GTF2I, RPS4X, SLC25A5, RPS6, RPS5, RPS3, RPS2, RPS9, RPS8, RPSA, RPL29, RPL28, RPL27, RPL23, COL3A1, GBP6, TMPRSS11E, EEF2, IL36A, TENT4A, COX7C,
RPS13, RPS12, RPS11, RPS17, RPS16, RPS14, RPS19, PTPRF, EIF4A1, EIF4A2, CKM, CLTB, COX4I1, ATP6V0E1, UQCRC1, NDRG1, NDRG2, SRSF5, SRSF6, SRSF2, TALDO1, AKAP1, GUK1, CES1, AHNAK,
NDUFS5, COX6B1, RAB11A, RPL15, RPL10, RPL11, RPL13, RPL18, RPL19, MORF4L2, SAT1, SSBP2, MYH11, PGD, SF3A1, A2M, FAU, CDK9, TACSTD2, IRF7, DHCR24, VIM, AP2M1, MAL, CSDE1,
ARF1, CD44, ACTA1, GKAP1, COL6A3, SLPI, HSP90AB1, MIR1244-1, HNRNPA2B1, PFDN5, KLK11, TMSB4X, PEBP1, HNRNPK, FASN, HNRNPM, HNRNPC, CD59, SH3BGRL, OAZ1, EEF1G, EEF1D, RPL8, RPL6, RPL5,
TMBIM1, TMBIM6, DSP, HOPX, RPL37A, FOS, KRT6B, ZDHHC21, DSC2, COX6C, RPS24, RPS25, RPS23, RPS20, RPS21, RPS29, RPL3, RPL7, IGHG1, UBL5, EHF, HDAC2, CSTA, CTNNA1, SYNM,
SLURP1, ZC3H18, SYPL1, APP, TXNIP, SRRM2, H3-3A, RND3, SERPINB13, S100A16, ITM2B, KLF6, KLF5, LCN2, EDF1, ECH1, PCP4, HSPA1B, LAPTM4A, RACK1, FHL1, FTH1, S100A10, S100A14, LMNA,
KLK13, CALM1, SERPINB3, SERPINB5, ACTN2, ACTN4, EZR, ABLIM1, TPD52L1, TUBA1C, TUBA1B, TUBA1A, ALDH3A1, CALR, DCN, LYPD3, SERPINB1, BACC1, TAGLN, PDK4, ATP5F1C, BTG2, COL14A1, MB, ENO3,
MCL1, SORBS2, LAMB4, MGA, MGP, TNNT1, FTL, RGS2, YBX3, NCOA1, RRM2, RRM1, TF, TG, DCTN2, HNRNPL, GOLGB1, MAP7, GLTP, UBTF, COPS5, DYNLL1, EGR1, SFRP2, PI3,
PPIA, ERO1A, UBA52, DAPL1, TPI1, CTSB, CTSD, GLUL, RPL7A, SYNPO2, CNBP, YWHAQ, YWHAE, RPSA2, PPIB, COL1A2, CRABP2, CAST, PRDX2, PRDX1, PITX1, CSTB, IFI27, FXYD3, RHOA,
PRSS27, RNASE1, SDC1, RPL37, RPL31, TXNDC17, P4HB, PRDX5, PRDX6, ANXA2, ANXA6, PGM5, RPL35A, PFN1, GNB2, CALD1, RAB7A, HNRNPH1, TXN, ZFP36, NEFM, SPARC, DBI, GABARAP, MYL6,
MYL2, KRT78, GNAS, NCCRP1, C1S, C1R, HBB, MUC21, EIF1, S100A6, S100A2, LUM, RPS3A, ENSA, NAMPTP1, FN1, ADH7, MYL1, MYL9, MYLK, ATP5MC3, ATP5MC2, ATP2A2, GRN, ATP1A1,
RAC1, VCL, LGALS3, LGALS1, JCHAIN, CAP1, IVL, RBM8A, ACADVL, FOSB, PDCD4, HDLBP, KARS1, TMEM59, CALML3, TMSB10, TRIM29, MYL12B, MYL12A, ECM1, USO1, SKP1, TIMP3, HSPB1, GPR15LG,
MRPS22, ATP5PF, ATP5ME, ATP5PD, ATP5PO, ATP5F1B, MPZL2, NHERF1, CPM, KRT15, KRT14, KRT19, CMTM2, LAD1, TIMP2, DDX5, HLA-C, SVIL, UQCRH, BTF3, GPNMB, CCNI, GSTP1, CAPZB, HMGB1,
TGM1, TGM3, EIF3H, EIF3K, EIF3M, EIF3E, TKT, CD81, SCPEP1, SMG9, ATP5MF, SFN, MT1X, NAE1, MMP1, JUP, UBB, DAZAP2, CLCA4, AQP1, PKM, H3-4, DNAJB1
